# cell differentiation (GO:0030154) (part 1 of 2)

Organism: Homo sapiens
Source: miEAA, GO Annotations indirect mature

microRNAs (1904):
hsa-let-7a-2-3p, hsa-let-7a-3p, hsa-let-7a-5p, hsa-let-7b-3p, hsa-let-7b-5p, hsa-let-7c-3p, hsa-let-7c-5p, hsa-let-7d-5p, hsa-let-7e-5p, hsa-let-7f-1-3p, hsa-let-7f-2-3p, hsa-let-7f-5p, hsa-let-7g-3p, hsa-let-7g-5p, hsa-let-7i-5p, hsa-miR-1-3p, hsa-miR-100-3p, hsa-miR-100-5p, hsa-miR-101-3p, hsa-miR-103a-3p, hsa-miR-103b, hsa-miR-105-5p, hsa-miR-106a-3p, hsa-miR-106a-5p, hsa-miR-106b-3p,
hsa-miR-106b-5p, hsa-miR-107, hsa-miR-10a-3p, hsa-miR-10a-5p, hsa-miR-10b-5p, hsa-miR-1178-3p, hsa-miR-1178-5p, hsa-miR-1179, hsa-miR-1180-3p, hsa-miR-1181, hsa-miR-1182, hsa-miR-1185-1-3p, hsa-miR-1185-2-3p, hsa-miR-1185-5p, hsa-miR-1193, hsa-miR-1197, hsa-miR-1200, hsa-miR-1202, hsa-miR-1206, hsa-miR-1207-5p, hsa-miR-1208, hsa-miR-122-5p, hsa-miR-1224-5p, hsa-miR-1225-3p, hsa-miR-1226-3p,
hsa-miR-1227-3p, hsa-miR-1227-5p, hsa-miR-1228-3p, hsa-miR-1229-3p, hsa-miR-122b-3p, hsa-miR-122b-5p, hsa-miR-1231, hsa-miR-1233-3p, hsa-miR-1233-5p, hsa-miR-1234-3p, hsa-miR-1236-3p, hsa-miR-1236-5p, hsa-miR-1237-3p, hsa-miR-1237-5p, hsa-miR-1238-3p, hsa-miR-1238-5p, hsa-miR-124-3p, hsa-miR-124-5p, hsa-miR-1243, hsa-miR-1244, hsa-miR-1245a, hsa-miR-1245b-3p, hsa-miR-1247-3p, hsa-miR-1248, hsa-miR-1249-5p,
hsa-miR-1250-3p, hsa-miR-1251-3p, hsa-miR-1251-5p, hsa-miR-1252-3p, hsa-miR-1252-5p, hsa-miR-1253, hsa-miR-1255a, hsa-miR-1255b-2-3p, hsa-miR-1255b-5p, hsa-miR-1256, hsa-miR-1257, hsa-miR-1258, hsa-miR-125a-3p, hsa-miR-125a-5p, hsa-miR-125b-2-3p, hsa-miR-125b-5p, hsa-miR-126-3p, hsa-miR-126-5p, hsa-miR-1260b, hsa-miR-1261, hsa-miR-1262, hsa-miR-1263, hsa-miR-1264, hsa-miR-1266-3p, hsa-miR-1266-5p,
hsa-miR-1267, hsa-miR-1268a, hsa-miR-127-5p, hsa-miR-1270, hsa-miR-1271-5p, hsa-miR-1272, hsa-miR-1273c, hsa-miR-1273h-3p, hsa-miR-1273h-5p, hsa-miR-1275, hsa-miR-1276, hsa-miR-1277-5p, hsa-miR-1279, hsa-miR-128-1-5p, hsa-miR-128-2-5p, hsa-miR-128-3p, hsa-miR-1281, hsa-miR-1283, hsa-miR-1284, hsa-miR-1285-3p, hsa-miR-1286, hsa-miR-1287-3p, hsa-miR-1288-5p, hsa-miR-129-1-3p, hsa-miR-129-2-3p,
hsa-miR-129-5p, hsa-miR-1290, hsa-miR-1291, hsa-miR-1292-3p, hsa-miR-1292-5p, hsa-miR-1293, hsa-miR-1294, hsa-miR-1295b-3p, hsa-miR-1295b-5p, hsa-miR-1296-3p, hsa-miR-1296-5p, hsa-miR-1297, hsa-miR-1298-5p, hsa-miR-1299, hsa-miR-1301-3p, hsa-miR-1301-5p, hsa-miR-1302, hsa-miR-1303, hsa-miR-1304-3p, hsa-miR-1304-5p, hsa-miR-1305, hsa-miR-1306-5p, hsa-miR-130a-3p, hsa-miR-130b-3p, hsa-miR-130b-5p,
hsa-miR-132-3p, hsa-miR-1321, hsa-miR-1322, hsa-miR-1323, hsa-miR-1324, hsa-miR-133a-3p, hsa-miR-133a-5p, hsa-miR-133b, hsa-miR-134-5p, hsa-miR-1343-3p, hsa-miR-1343-5p, hsa-miR-135a-3p, hsa-miR-135a-5p, hsa-miR-135b-3p, hsa-miR-135b-5p, hsa-miR-136-3p, hsa-miR-136-5p, hsa-miR-138-2-3p, hsa-miR-138-5p, hsa-miR-139-3p, hsa-miR-139-5p, hsa-miR-140-3p, hsa-miR-140-5p, hsa-miR-141-3p, hsa-miR-141-5p,
hsa-miR-142-3p, hsa-miR-142-5p, hsa-miR-143-3p, hsa-miR-143-5p, hsa-miR-144-3p, hsa-miR-144-5p, hsa-miR-145-3p, hsa-miR-145-5p, hsa-miR-1468-3p, hsa-miR-1468-5p, hsa-miR-146a-3p, hsa-miR-146a-5p, hsa-miR-146b-3p, hsa-miR-146b-5p, hsa-miR-1470, hsa-miR-147a, hsa-miR-148a-3p, hsa-miR-148a-5p, hsa-miR-148b-3p, hsa-miR-149-3p, hsa-miR-149-5p, hsa-miR-150-5p, hsa-miR-151a-3p, hsa-miR-151a-5p, hsa-miR-152-3p,
hsa-miR-152-5p, hsa-miR-153-5p, hsa-miR-1537-5p, hsa-miR-1538, hsa-miR-1539, hsa-miR-154-3p, hsa-miR-154-5p, hsa-miR-155-5p, hsa-miR-1587, hsa-miR-15a-5p, hsa-miR-15b-3p, hsa-miR-15b-5p, hsa-miR-16-1-3p, hsa-miR-16-2-3p, hsa-miR-16-5p, hsa-miR-17-5p, hsa-miR-181a-3p, hsa-miR-181a-5p, hsa-miR-181b-2-3p, hsa-miR-181b-3p, hsa-miR-181b-5p, hsa-miR-181c-3p, hsa-miR-181c-5p, hsa-miR-181d-5p, hsa-miR-182-5p,
hsa-miR-1825, hsa-miR-1827, hsa-miR-183-3p, hsa-miR-183-5p, hsa-miR-184, hsa-miR-185-3p, hsa-miR-185-5p, hsa-miR-186-3p, hsa-miR-186-5p, hsa-miR-187-3p, hsa-miR-188-3p, hsa-miR-188-5p, hsa-miR-18a-3p, hsa-miR-18a-5p, hsa-miR-18b-5p, hsa-miR-1908-5p, hsa-miR-190a-3p, hsa-miR-191-3p, hsa-miR-191-5p, hsa-miR-1910-3p, hsa-miR-1910-5p, hsa-miR-1911-3p, hsa-miR-1912-3p, hsa-miR-1913, hsa-miR-1914-3p,
hsa-miR-1914-5p, hsa-miR-1915-3p, hsa-miR-1915-5p, hsa-miR-192-3p, hsa-miR-192-5p, hsa-miR-193a-3p, hsa-miR-193a-5p, hsa-miR-193b-3p, hsa-miR-193b-5p, hsa-miR-194-3p, hsa-miR-194-5p, hsa-miR-195-3p, hsa-miR-195-5p, hsa-miR-196a-3p, hsa-miR-196a-5p, hsa-miR-196b-3p, hsa-miR-196b-5p, hsa-miR-197-3p, hsa-miR-1972, hsa-miR-1976, hsa-miR-198, hsa-miR-199a-3p, hsa-miR-199a-5p, hsa-miR-199b-3p, hsa-miR-199b-5p,
hsa-miR-19a-3p, hsa-miR-19a-5p, hsa-miR-19b-1-5p, hsa-miR-19b-2-5p, hsa-miR-19b-3p, hsa-miR-200a-3p, hsa-miR-200a-5p, hsa-miR-200b-3p, hsa-miR-200b-5p, hsa-miR-200c-3p, hsa-miR-202-5p, hsa-miR-203a-3p, hsa-miR-203a-5p, hsa-miR-203b-5p, hsa-miR-204-5p, hsa-miR-205-3p, hsa-miR-205-5p, hsa-miR-2052, hsa-miR-206, hsa-miR-208a-3p, hsa-miR-208a-5p, hsa-miR-208b-5p, hsa-miR-20a-3p, hsa-miR-20a-5p, hsa-miR-20b-3p,
hsa-miR-20b-5p, hsa-miR-21-3p, hsa-miR-21-5p, hsa-miR-210-3p, hsa-miR-210-5p, hsa-miR-211-3p, hsa-miR-211-5p, hsa-miR-2110, hsa-miR-2113, hsa-miR-2114-3p, hsa-miR-2114-5p, hsa-miR-2115-3p, hsa-miR-2115-5p, hsa-miR-2116-3p, hsa-miR-2116-5p, hsa-miR-212-3p, hsa-miR-212-5p, hsa-miR-214-3p, hsa-miR-214-5p, hsa-miR-215-5p, hsa-miR-216a-3p, hsa-miR-216a-5p, hsa-miR-216b-3p, hsa-miR-216b-5p, hsa-miR-217-5p,
hsa-miR-218-2-3p, hsa-miR-218-5p, hsa-miR-219a-2-3p, hsa-miR-219a-5p, hsa-miR-219b-3p, hsa-miR-22-3p, hsa-miR-22-5p, hsa-miR-221-3p, hsa-miR-221-5p, hsa-miR-222-3p, hsa-miR-222-5p, hsa-miR-223-3p, hsa-miR-223-5p, hsa-miR-224-3p, hsa-miR-224-5p, hsa-miR-2276-3p, hsa-miR-2276-5p, hsa-miR-2278, hsa-miR-2355-3p, hsa-miR-2355-5p, hsa-miR-2392, hsa-miR-23a-3p, hsa-miR-23a-5p, hsa-miR-23b-3p, hsa-miR-23b-5p,
hsa-miR-24-1-5p, hsa-miR-24-3p, hsa-miR-2467-3p, hsa-miR-25-3p, hsa-miR-2681-5p, hsa-miR-2682-5p, hsa-miR-26a-5p, hsa-miR-26b-3p, hsa-miR-26b-5p, hsa-miR-27a-3p, hsa-miR-27a-5p, hsa-miR-27b-3p, hsa-miR-28-5p, hsa-miR-2861, hsa-miR-296-3p, hsa-miR-296-5p, hsa-miR-297, hsa-miR-298, hsa-miR-299-3p, hsa-miR-299-5p, hsa-miR-29a-3p, hsa-miR-29a-5p, hsa-miR-29b-1-5p, hsa-miR-29b-2-5p, hsa-miR-29b-3p,
hsa-miR-29c-3p, hsa-miR-300, hsa-miR-301a-3p, hsa-miR-301a-5p, hsa-miR-301b-3p, hsa-miR-301b-5p, hsa-miR-302a-3p, hsa-miR-302a-5p, hsa-miR-302b-3p, hsa-miR-302b-5p, hsa-miR-302c-3p, hsa-miR-302c-5p, hsa-miR-302d-3p, hsa-miR-302d-5p, hsa-miR-302e, hsa-miR-3064-3p, hsa-miR-3064-5p, hsa-miR-3065-3p, hsa-miR-3065-5p, hsa-miR-3074-5p, hsa-miR-30a-3p, hsa-miR-30a-5p, hsa-miR-30b-3p, hsa-miR-30b-5p, hsa-miR-30c-1-3p,
hsa-miR-30c-2-3p, hsa-miR-30c-5p, hsa-miR-30d-3p, hsa-miR-30d-5p, hsa-miR-30e-3p, hsa-miR-30e-5p, hsa-miR-31-3p, hsa-miR-31-5p, hsa-miR-3115, hsa-miR-3116, hsa-miR-3117-3p, hsa-miR-3118, hsa-miR-3120-3p, hsa-miR-3121-3p, hsa-miR-3121-5p, hsa-miR-3122, hsa-miR-3123, hsa-miR-3124-3p, hsa-miR-3126-5p, hsa-miR-3127-3p, hsa-miR-3128, hsa-miR-3129-3p, hsa-miR-3129-5p, hsa-miR-3130-3p, hsa-miR-3133,
hsa-miR-3134, hsa-miR-3135a, hsa-miR-3135b, hsa-miR-3136-3p, hsa-miR-3136-5p, hsa-miR-3139, hsa-miR-3140-3p, hsa-miR-3144-5p, hsa-miR-3145-3p, hsa-miR-3147, hsa-miR-3148, hsa-miR-3149, hsa-miR-3150a-3p, hsa-miR-3150b-3p, hsa-miR-3151-3p, hsa-miR-3151-5p, hsa-miR-3152-3p, hsa-miR-3152-5p, hsa-miR-3153, hsa-miR-3154, hsa-miR-3156-3p, hsa-miR-3156-5p, hsa-miR-3157-5p, hsa-miR-3158-5p, hsa-miR-3159,
hsa-miR-3160-5p, hsa-miR-3161, hsa-miR-3163, hsa-miR-3164, hsa-miR-3165, hsa-miR-3166, hsa-miR-3167, hsa-miR-3170, hsa-miR-3173-3p, hsa-miR-3173-5p, hsa-miR-3174, hsa-miR-3175, hsa-miR-3176, hsa-miR-3177-5p, hsa-miR-3178, hsa-miR-3179, hsa-miR-3180, hsa-miR-3180-3p, hsa-miR-3180-5p, hsa-miR-3182, hsa-miR-3183, hsa-miR-3184-5p, hsa-miR-3185, hsa-miR-3187-3p, hsa-miR-3187-5p,
hsa-miR-3190-5p, hsa-miR-3191-3p, hsa-miR-3191-5p, hsa-miR-3192-3p, hsa-miR-3192-5p, hsa-miR-3195, hsa-miR-3196, hsa-miR-3199, hsa-miR-32-3p, hsa-miR-32-5p, hsa-miR-3201, hsa-miR-3202, hsa-miR-320a-3p, hsa-miR-320b, hsa-miR-320c, hsa-miR-320d, hsa-miR-320e, hsa-miR-323a-3p, hsa-miR-324-3p, hsa-miR-324-5p, hsa-miR-326, hsa-miR-328-3p, hsa-miR-328-5p, hsa-miR-329-3p, hsa-miR-329-5p,
hsa-miR-330-3p, hsa-miR-330-5p, hsa-miR-331-3p, hsa-miR-331-5p, hsa-miR-335-3p, hsa-miR-335-5p, hsa-miR-337-3p, hsa-miR-338-3p, hsa-miR-338-5p, hsa-miR-339-5p, hsa-miR-33a-3p, hsa-miR-33a-5p, hsa-miR-33b-5p, hsa-miR-340-5p, hsa-miR-342-3p, hsa-miR-342-5p, hsa-miR-346, hsa-miR-34a-3p, hsa-miR-34a-5p, hsa-miR-34b-3p, hsa-miR-34b-5p, hsa-miR-34c-3p, hsa-miR-34c-5p, hsa-miR-3529-3p, hsa-miR-3529-5p,
hsa-miR-3605-5p, hsa-miR-3609, hsa-miR-361-3p, hsa-miR-361-5p, hsa-miR-3611, hsa-miR-3612, hsa-miR-3613-3p, hsa-miR-3613-5p, hsa-miR-3614-5p, hsa-miR-3616-3p, hsa-miR-3616-5p, hsa-miR-3617-3p, hsa-miR-3617-5p, hsa-miR-3618, hsa-miR-3619-5p, hsa-miR-362-3p, hsa-miR-3620-3p, hsa-miR-3620-5p, hsa-miR-3622b-5p, hsa-miR-363-3p, hsa-miR-363-5p, hsa-miR-3646, hsa-miR-3650, hsa-miR-3652, hsa-miR-3654,
hsa-miR-3657, hsa-miR-3658, hsa-miR-3659, hsa-miR-365a-3p, hsa-miR-365a-5p, hsa-miR-365b-3p, hsa-miR-365b-5p, hsa-miR-3661, hsa-miR-3662, hsa-miR-3663-3p, hsa-miR-3663-5p, hsa-miR-3664-3p, hsa-miR-3664-5p, hsa-miR-3665, hsa-miR-3666, hsa-miR-3667-3p, hsa-miR-3667-5p, hsa-miR-367-3p, hsa-miR-367-5p, hsa-miR-3670, hsa-miR-3671, hsa-miR-3675-3p, hsa-miR-3675-5p, hsa-miR-3678-3p, hsa-miR-3679-3p,
hsa-miR-3679-5p, hsa-miR-3680-3p, hsa-miR-3681-3p, hsa-miR-3681-5p, hsa-miR-3682-5p, hsa-miR-3683, hsa-miR-3684, hsa-miR-3685, hsa-miR-3686, hsa-miR-3688-3p, hsa-miR-3688-5p, hsa-miR-3689a-3p, hsa-miR-3689a-5p, hsa-miR-3689b-3p, hsa-miR-3689b-5p, hsa-miR-3689c, hsa-miR-3689d, hsa-miR-3689e, hsa-miR-3689f, hsa-miR-369-3p, hsa-miR-3691-3p, hsa-miR-3691-5p, hsa-miR-3692-3p, hsa-miR-3714, hsa-miR-371a-5p,
hsa-miR-371b-3p, hsa-miR-371b-5p, hsa-miR-372-3p, hsa-miR-372-5p, hsa-miR-373-3p, hsa-miR-373-5p, hsa-miR-374a-3p, hsa-miR-374a-5p, hsa-miR-374b-3p, hsa-miR-374b-5p, hsa-miR-374c-5p, hsa-miR-375-3p, hsa-miR-376a-3p, hsa-miR-376a-5p, hsa-miR-376b-3p, hsa-miR-376b-5p, hsa-miR-376c-3p, hsa-miR-376c-5p, hsa-miR-377-3p, hsa-miR-377-5p, hsa-miR-378a-3p, hsa-miR-378a-5p, hsa-miR-378b, hsa-miR-378c, hsa-miR-378d,
hsa-miR-378e, hsa-miR-378f, hsa-miR-378g, hsa-miR-378h, hsa-miR-378i, hsa-miR-378j, hsa-miR-379-3p, hsa-miR-379-5p, hsa-miR-381-3p, hsa-miR-382-3p, hsa-miR-382-5p, hsa-miR-383-3p, hsa-miR-383-5p, hsa-miR-384, hsa-miR-3909, hsa-miR-3910, hsa-miR-3912-5p, hsa-miR-3913-5p, hsa-miR-3915, hsa-miR-3918, hsa-miR-3919, hsa-miR-3921, hsa-miR-3922-3p, hsa-miR-3922-5p, hsa-miR-3924,
hsa-miR-3925-3p, hsa-miR-3925-5p, hsa-miR-3926, hsa-miR-3927-3p, hsa-miR-3928-3p, hsa-miR-3928-5p, hsa-miR-3929, hsa-miR-3935, hsa-miR-3938, hsa-miR-3939, hsa-miR-3940-3p, hsa-miR-3941, hsa-miR-3942-3p, hsa-miR-3942-5p, hsa-miR-3944-5p, hsa-miR-3960, hsa-miR-3972, hsa-miR-3973, hsa-miR-3974, hsa-miR-3975, hsa-miR-3976, hsa-miR-3977, hsa-miR-409-3p, hsa-miR-410-3p, hsa-miR-410-5p,
hsa-miR-411-3p, hsa-miR-412-3p, hsa-miR-421, hsa-miR-422a, hsa-miR-423-3p, hsa-miR-423-5p, hsa-miR-424-5p, hsa-miR-425-5p, hsa-miR-4251, hsa-miR-4252, hsa-miR-4253, hsa-miR-4255, hsa-miR-4257, hsa-miR-4258, hsa-miR-4259, hsa-miR-4260, hsa-miR-4261, hsa-miR-4262, hsa-miR-4263, hsa-miR-4264, hsa-miR-4265, hsa-miR-4266, hsa-miR-4267, hsa-miR-4268, hsa-miR-4269,
hsa-miR-4270, hsa-miR-4271, hsa-miR-4272, hsa-miR-4273, hsa-miR-4274, hsa-miR-4276, hsa-miR-4277, hsa-miR-4278, hsa-miR-4279, hsa-miR-4282, hsa-miR-4283, hsa-miR-4284, hsa-miR-4287, hsa-miR-4288, hsa-miR-429, hsa-miR-4290, hsa-miR-4291, hsa-miR-4292, hsa-miR-4294, hsa-miR-4295, hsa-miR-4296, hsa-miR-4298, hsa-miR-4301, hsa-miR-4302, hsa-miR-4303,
hsa-miR-4304, hsa-miR-4306, hsa-miR-4307, hsa-miR-431-5p, hsa-miR-4310, hsa-miR-4311, hsa-miR-4312, hsa-miR-4314, hsa-miR-4315, hsa-miR-4316, hsa-miR-4317, hsa-miR-4318, hsa-miR-432-3p, hsa-miR-432-5p, hsa-miR-4320, hsa-miR-4322, hsa-miR-4324, hsa-miR-4325, hsa-miR-4328, hsa-miR-433-3p, hsa-miR-433-5p, hsa-miR-4330, hsa-miR-4418, hsa-miR-4420, hsa-miR-4421,
hsa-miR-4422, hsa-miR-4423-5p, hsa-miR-4425, hsa-miR-4426, hsa-miR-4427, hsa-miR-4428, hsa-miR-4429, hsa-miR-4430, hsa-miR-4433a-3p, hsa-miR-4433a-5p, hsa-miR-4433b-5p, hsa-miR-4434, hsa-miR-4435, hsa-miR-4436b-3p, hsa-miR-4436b-5p, hsa-miR-4437, hsa-miR-4438, hsa-miR-4439, hsa-miR-4440, hsa-miR-4441, hsa-miR-4443, hsa-miR-4445-5p, hsa-miR-4446-3p, hsa-miR-4446-5p, hsa-miR-4447,
hsa-miR-4448, hsa-miR-4450, hsa-miR-4451, hsa-miR-4452, hsa-miR-4453, hsa-miR-4455, hsa-miR-4456, hsa-miR-4457, hsa-miR-4458, hsa-miR-4463, hsa-miR-4464, hsa-miR-4465, hsa-miR-4467, hsa-miR-4468, hsa-miR-4469, hsa-miR-4470, hsa-miR-4471, hsa-miR-4472, hsa-miR-4473, hsa-miR-4474-3p, hsa-miR-4474-5p, hsa-miR-4475, hsa-miR-4476, hsa-miR-4477a, hsa-miR-4477b,
hsa-miR-4478, hsa-miR-4480, hsa-miR-4481, hsa-miR-4482-3p, hsa-miR-4483, hsa-miR-4485-5p, hsa-miR-4486, hsa-miR-4487, hsa-miR-4488, hsa-miR-4489, hsa-miR-4490, hsa-miR-4492, hsa-miR-4493, hsa-miR-4494, hsa-miR-4496, hsa-miR-4498, hsa-miR-4499, hsa-miR-449a, hsa-miR-449b-3p, hsa-miR-449b-5p, hsa-miR-449c-5p, hsa-miR-4500, hsa-miR-4501, hsa-miR-4502, hsa-miR-4503,
hsa-miR-4505, hsa-miR-4508, hsa-miR-4509, hsa-miR-450a-1-3p, hsa-miR-450a-2-3p, hsa-miR-450b-3p, hsa-miR-450b-5p, hsa-miR-4510, hsa-miR-4511, hsa-miR-4512, hsa-miR-4513, hsa-miR-4514, hsa-miR-4515, hsa-miR-4516, hsa-miR-4517, hsa-miR-4518, hsa-miR-4519, hsa-miR-451a, hsa-miR-451b, hsa-miR-452-5p, hsa-miR-4520-2-3p, hsa-miR-4520-3p, hsa-miR-4524a-3p, hsa-miR-4524a-5p, hsa-miR-4524b-3p,
hsa-miR-4524b-5p, hsa-miR-4525, hsa-miR-4527, hsa-miR-4528, hsa-miR-4529-3p, hsa-miR-4529-5p, hsa-miR-4530, hsa-miR-4531, hsa-miR-4533, hsa-miR-4534, hsa-miR-4536-5p, hsa-miR-4537, hsa-miR-4538, hsa-miR-454-3p, hsa-miR-454-5p, hsa-miR-4540, hsa-miR-455-3p, hsa-miR-455-5p, hsa-miR-4632-5p, hsa-miR-4633-3p, hsa-miR-4635, hsa-miR-4638-3p, hsa-miR-4639-3p, hsa-miR-4640-3p, hsa-miR-4640-5p,
hsa-miR-4643, hsa-miR-4644, hsa-miR-4645-3p, hsa-miR-4645-5p, hsa-miR-4646-3p, hsa-miR-4647, hsa-miR-4648, hsa-miR-4649-3p, hsa-miR-4650-3p, hsa-miR-4650-5p, hsa-miR-4651, hsa-miR-4652-3p, hsa-miR-4652-5p, hsa-miR-4653-5p, hsa-miR-4656, hsa-miR-4658, hsa-miR-4659a-3p, hsa-miR-4659a-5p, hsa-miR-4659b-3p, hsa-miR-4659b-5p, hsa-miR-466, hsa-miR-4661-5p, hsa-miR-4662a-3p, hsa-miR-4662a-5p, hsa-miR-4662b,
hsa-miR-4663, hsa-miR-4664-5p, hsa-miR-4665-5p, hsa-miR-4666a-3p, hsa-miR-4666a-5p, hsa-miR-4666b, hsa-miR-4667-3p, hsa-miR-4667-5p, hsa-miR-4668-3p, hsa-miR-4668-5p, hsa-miR-4669, hsa-miR-4670-3p, hsa-miR-4670-5p, hsa-miR-4671-3p, hsa-miR-4672, hsa-miR-4673, hsa-miR-4674, hsa-miR-4675, hsa-miR-4676-5p, hsa-miR-4677-3p, hsa-miR-4677-5p, hsa-miR-4678, hsa-miR-4679, hsa-miR-4680-3p, hsa-miR-4681,
hsa-miR-4682, hsa-miR-4683, hsa-miR-4684-3p, hsa-miR-4684-5p, hsa-miR-4685-3p, hsa-miR-4685-5p, hsa-miR-4686, hsa-miR-4687-3p, hsa-miR-4687-5p, hsa-miR-4688, hsa-miR-4689, hsa-miR-4690-3p, hsa-miR-4690-5p, hsa-miR-4691-3p, hsa-miR-4691-5p, hsa-miR-4692, hsa-miR-4693-3p, hsa-miR-4693-5p, hsa-miR-4694-3p, hsa-miR-4694-5p, hsa-miR-4695-3p, hsa-miR-4695-5p, hsa-miR-4697-3p, hsa-miR-4697-5p, hsa-miR-4698,
hsa-miR-4699-3p, hsa-miR-4699-5p, hsa-miR-4700-3p, hsa-miR-4700-5p, hsa-miR-4701-3p, hsa-miR-4701-5p, hsa-miR-4703-3p, hsa-miR-4703-5p, hsa-miR-4704-3p, hsa-miR-4704-5p, hsa-miR-4705, hsa-miR-4707-3p, hsa-miR-4707-5p, hsa-miR-4708-5p, hsa-miR-4709-3p, hsa-miR-4709-5p, hsa-miR-4711-3p, hsa-miR-4712-3p, hsa-miR-4713-5p, hsa-miR-4714-3p, hsa-miR-4715-3p, hsa-miR-4716-3p, hsa-miR-4717-5p, hsa-miR-4719, hsa-miR-4720-3p
